altered folate cycle metabolic pathway
Homo sapiens, Rat Genome Database Pathway Ontology annotations

Identifier: PW:0001208
Parent terms: is a altered folate metabolic pathway; is a folate cycle metabolic pathway
Evidence codes: TAS traceable author statement

Genes annotated directly (8):
- ALDH1L1 (aldehyde dehydrogenase 1 family member L1): TAS PMID:22353665
- DHFR (dihydrofolate reductase): TAS PMID:22108709
- FOLR1 (folate receptor alpha): TAS PMID:22108709
- MTHFD1 (methylenetetrahydrofolate dehydrogenase, cyclohydrolase and formyltetrahydrofolate synthetase 1): TAS PMID:22108709
- MTHFR (methylenetetrahydrofolate reductase): TAS PMID:22108709
- MTR (5-methyltetrahydrofolate-homocysteine methyltransferase): TAS PMID:22108709
- MTRR (5-methyltetrahydrofolate-homocysteine methyltransferase reductase): TAS PMID:22108709
- SLC46A1 (solute carrier family 46 member 1): TAS PMID:22108709
